Relations of Homo sapiens RPLP1 in MSigDB transcription factor motif sets, through Pathway Commons

RPLP1 has its expression controlled by MYOG.